Organism: Mus musculus
Source: miEAA, NPInter mature

microRNAs (1):
mmu-miR-1943-5p

microRNA set: Hmga1
